# r7 part of parapyramidal nucleus

Organism: Mus musculus
Source: Enrichr library Allen Brain Atlas
Set type: genes expressed above or below the brain average in a brain structure
Resource: http://www.brain-map.org/

Up-regulated or higher (301):
Abhd10, Abhd15, Acad8, Actr5, Adam19, Adam29, Adamts10, Adamts6, Agr2, Aif1, Ano2, Aoc3, Aph1b, Aqp5, Arhgap28, Arhgap42, Arl13a, Arl9, Atp2c2, Atp7a, Atpaf2, Avpr1a, Awat1, Bdkrb2, Birc3,
Bnipl, Bpifb4, Btn1a1, Btnl9, C10ORF11, C10ORF62, C16ORF78, C16ORF95, C1ORF74, C20ORF195, C2cd4c, C3ar1, Casp8ap2, Cav1, Ccdc134, Ccdc38, Ccl17, Ccs, Cd19, Cd3e, Cd46, Cdk15, Cfi, Chpt1, Cib2,
Cib3, Cideb, Clcc1, Clpx, Cndp1, Cnga2, Col6a6, Col9a1, Corin, Cox16, Cpa1, Crbn, Crisp2, CSHL1, Ctrl, Dcaf10, Ddb2, Dnajb9, Dnase1, Dpy19l4, Dsc2, Dus4l, Dusp2, Dynlt5, Dytn,
Eci1, Egf, Egfl6, Egflam, Ehmt1, Elf4, Elof1, Eml3, Eml6, Ephb4, Exoc6, F2rl2, Fam167b, Fbn1, Fbxo17, Fhit, Foxa3, Frem2, Frs3, Fxyd3, G3bp1, Gbx2, Gcnt3, Gin1, Gk2,
Gnb1l, Gng10, Gphb5, Gpr139, Gpr153, Gpr19, Gpr82, Gpx7, Gramd2b, Gsdmd, Hdac10, Hgd, Hmmr, Hmx1, Hoxd10, Hpx, Hsd17b2, Hyal1, Ifng, Igf1, Igsf5, Il12rb1, Il1b, Il1r2, Il4i1,
Il5ra, Il6ra, Iqck, Irak1bp1, Irf1, Irf7, Katna1, Kcnmb2, KIAA1324L, Klhl25, Krt4, Krtap15-1, Lat, Lca5l, LOC730159, Lox, Lrat, Lrp2bp, Lrrc69, Lrtm1, Ly6g5c, Lyg2, Lysmd3, Mad2l1, Mafk,
Mageb1, Mapk12, Med9, Mgst2, Mis18bp1, Mki67, Mknk2, Mmp28, Mos, Mpz, Mrgpre, Mrgprg, Msh2, Msr1, Mtrf1l, Muc20, Myl12b, Nfkbil1, Nipal4, Nkain3, Nlrx1, Npc1l1, Nr0b2, Nrg4, Nt5c1b,
Ocm, Omd, Or10j5, Or1d2, Or1m1, Or2c1, Or2t6, Or4b1, Or51e1, Or52l1, Osr2, Ostn, Otop1, Otub2, P2ry6, Pask, Pcdhb1, Pcdhga2, Pcnx3, Pcolce, Pigf, Pi4k2b, Pkd1l1, Pkdrej, Pla2g4a,
Plaat5, Plac8, Pnma3, Pof1b, Pot1a, Pou4f1, Pou4f3, Ppp1r27, Prodh2, Prpf3, Prpf4, Prrg4, Prss35, Psma8, Pygl, Rab44, Rbm4b, Rbmx2, Rgs1, Rnf222, Rnf7, Rwdd4a, Ryr3, S100a10, Saxo1,
Sctr, Sectm1b, Sema3b, Sema4f, Serpina11, Serpina7, Setbp1, Sfrp4, Sft2d2, Six5, Slamf1, Slc24a4, Slc25a31, Slc25a47, Slc26a3, Slc2a4, Slc40a1, Slc50a1, Slc6a19, Slc7a6os, Slfnl1, Smpdl3a, Sncg, Spats1, Spn,
St6galnac4, Stk3, Stx19, Sumo3, Sycn, Taf1d, Taf9b, TAS2R41, Tcfl5, Tchhl1, Tex11, Tex13b, Thbd, Tjp3, Tln1, Tlr3, Tmc1, Tmco4, Tmem17, Tmem170, Tmem229a, Tmem54, Tnfrsf14, Tph2, Tpmt,
Traf3, Trip6, Trpv1, Ttl, Tut4, Ucp3, Upk1b, Usp40, Vac14, Vrk2, Vwa5b1, Wdr45, Wdr72, Wdr73, Xpnpep2, Zbtb33, Zbtb6, Zcwpw1, Zdhhc12, Zfp280c, Zfp341, Zfp503, Zic5, ZNF189, ZNF208,
ZNF567

Down-regulated or lower (300):
Aars1 Abca3 Aco2 Akap10 Alx4 Anapc1 Ap2s1 Ap3b1 Ap4e1 Apbb1 Appl1 Aqp3 Arf1 Arhgap44 Arhgap45 Arrb2 Atat1 Atp1b2 Atp6v1b2 Atp6v1c1 Atp6v1d Bbc3 Bcan Bcl6 Bhlhe23
Bop1 Bptf Brwd1 Brwd3 Bsg Btf3l4 C11ORF68 C12ORF55 C1qtnf3 C5ORF51 Ca8 Cacna1d Cadm4 Cant1 Capns1 Cbfa2t2 Cbr4 Cbx1 Ccnb3 Cd200r1l Cdc42bpa Cdk10 Cdk7 Cdx1 Cenpe
Chd4 Chga Chgb Cib4 Col13a1 Cox7a2 Cryz Cs Cstf2 Ctbp1 Cul1 Ddhd1 Des Dlst Dlx3 Dmap1 Dmrtc2 Dnaaf11 Dnajb12 Dner Dop1b Dtnb Edem2 Eed Efcab6
Eif2ak2 Eif2b1 Eif4a1 Ero1a Fbxl5 Fbxl8 Fbxo21 Fbxo22 Fgf14 Fgf2 Fgf20 Fkbp15 Flot1 Fzd5 Gabrg2 Galnt13 Gdap1l1 Gdi1 Get3 Git2 Gnas Gpr162 Gtf2f1 H2bc4 Hacl2
HMP19 Hnrnpd Hnrnpm Hnrnpu Hoxd9 Hp Hr Hspa5 Hspb7 Hspbap1 Htr7 Htra4 Idh3a Ifnar1 Igfbp7 Il23a Itfg1 KIAA1279 Kif22 Kifap3 Klc1 Klhdc3 Klhl17 Krt8 Lancl1
Leprotl1 Lilra5 LOC100505767 Lzts2 Madd Malt1 Map3k12 Mapk8ip2 Mcrip2 Mdga1 Mdh1 Med12l Med30 Mlph Mmp20 Mon1b Pfn2 Mri1 Mrpl45 Mta3 Psap Mtmr4 Mus81 Myl6 Nap1l5
Napb Nars1 Ncam2 Ncaph Ncdn Ndfip1 Ndor1 Ndrg3 Ndufa5 Neu3 Nfkb1 Nr1d2 Ntan1 Ntn4 Nudt11 Nudt2 Nxf1 Olig2 Optc Ormdl3 P3h4 Pabir1 Paf1 Pafah1b1 Pakap
Papola Papolb Pcid2 Pcp4 Pcsk7 Pdha1 Pdss1 Per2 Pgls Pgm2l1 Phactr3 Phf10 Phf14 Pitx1 Pkig Pou3f2 Ppa2 Ppp2r5b Ppp6r3 Ppt2 Rab11fip3 Rab3a Ran Ranbp9 Rangap1
Rap1gds1 Rars1 Rbm15b Rbm17 Rcn2 Reep5 Rela Rgl2 Ribc2 Rnf38 Rpl7 Rplp0 Rrp1b Rsl24d1 Rtbdn Samsn1 Sars1 Satb1 Scg5 Sebox Serpinb8 Set Slain1 Slc23a2 Slc25a3
Slc27a1 Slc30a2 Slc35a1 Slc39a4 Slc39a7 Snap25 Snapc3 Snapc4 Sntb2 Sntg2 Snx3 Sorl1 Sos1 Srfbp1 Srgap3 St8sia2 Stk25 Syne1 Syngr2 Syngr3 Synj1 Synj2 Syt1 Syt6 Tafa2
Tbce Tfrc Thy1 Tifab Timp2 Tm2d3 Tmed10 Tmem127 Tmem138 Tmem59l Tmprss11e Tnpo3 Trappc5 Trappc6b Trim3 Tsc22d1 Ttc3 Ttc5 Tuba1a Tubb2b Txndc9 U2af2 Uap1 Ube2j1 Ubl3
Ubtf Ugp2 Unkl Urgcp Usf1 Vash2 Vps28 Vwde Wdr37 Wdr41 Rad51 Ywhae Zbtb38 Zcchc8 Zdhhc24 Zdhhc5 Zfp239 Zfp319 Zfp692 Zfyve27 Zmiz1 Zmiz2 Zmym6 Zranb1 Zscan22
